Transcription factor: ZNF540 (zinc finger protein 540)
Species: Homo sapiens
Database: ChEA3 tissue library, colon
Content: genes co-expressed with the factor in samples of this tissue

Co-expressed genes (300):
ZNF570, ZNF566, SYN3, CCDC163, KCNAB3, ZNF595, PRR3, EFHB, TMEM17, FAAP24, CHMP1B2P, ULK2, FAM76A, TMEM239, FAR2P3, KANSL1L, DUSP19, ZNF250, SPMAP2L, MAP3K15, EFCAB5, HIGD2B, ZNF528, FDXACB1, UNC79,
SLC9B1, CDC20B, KCNJ16, DTWD1, SDR42E2, DEMA1, KCNE4, ZNF345, FRG2C, DAAM1, RFESD, RP11-541E12.1, AC037459.4, SUPT20HL2, NIPSNAP3B, WDR86, ZNF875, ZNF235, ZNF791, RPL37AP1, RBM14-RBM4, ADHFE1, RP11-97C18.1, RAP2CP1, NKAPL,
NLRP14, EIF4BP9, HAPLN2, AP4S1, PMS2P2, LDB3, FBXO24, ZNF835, COL24A1, MTERF2, ADRB2, U91328.2, PROCA1, SLC25A45, ABHD17AP6, SYNPO2L, AP3B2, ZNF324B, ZNF568, PDCD6IPP2, CORO6, PPP5D1P, ANAPC15, CIMIP2B, RP11-211G3.2,
UBE2F-SCLY, KCTD7, CCDC142, CLHC1, ABCB5, RP11-174O3.3, FMC1, CYB5D2, RP11-195F19.5, ELMOD3, MROH8, LIMS3, USP51, MEIOC, AC129778.2, RP11-211N8.3, LMBR1L, RBM23, CCDC8, TEC, RP11-209A2.1, C9orf43, KIAA0825, EP400P1, ZNF707,
BEX4, WDR17, MR1, ZNF333, C16orf86, TBC1D7, RP1-313L4.4, ZNF626, PABPC5, ZNF441, ZNF542P, HNRNPA1P36, GPR26, SLC47A1, ZNF248, APBA3, CCDC127, PCDH15, INPP5B, TMUB2, MTHFR, TMEM116, IFT22, RP11-455G16.1, RP11-846F4.6,
STYXL1, BTBD8, TRIM13, UBE2D4, RP11-290H9.2, KIN, CYB5R4, RFX2, AC069368.3, DNAL1, NFX1, JAKMIP2, CTD-2135J3.4, GFI1B, ZNF605, SCRG1, DENND6A, ZNF480, THAP6, WHAMMP3, DELEC1, SHF, PLIN5, SETMAR, SH3BGR,
FER1L5, ZBED8L, HOOK3, SPATA31A7, PXMP4, GLB1L3, PRND, EML6, RP11-44F14.1, HIF3A, RP11-606M12.1, SPN, ZNF585A, SPMIP6, SLC25A41, ZC3H12D, CCT6B, C3orf62, EFHC1, ZNF891, CDH7, HINFP, CYP17A1, ARHGAP15, SLC7A14,
RP11-333E13.4, ZNF736, ARL17B, OR4A49P, ZBED8, ZNF674, ZNF826P, KLRD1, ZNF99, KCNJ15, CNDP1, MAGI2, CNR2, DRC8, ATG10, ANKRD7, STAG3L1, GOLGA8IP, CLN5, SIAH3, NGF, FHL3, RP11-729L2.2, RIBC2, CYP46A1,
YAF2, COX18, PPM1K, SV2B, TMEM78, CFAP299, P2RX7, DNMT3A, FBXO40, TMEM91, SYNE1, SFT2D3, RNF115, CPAMD8, INTS6, PRDM14, ZNF716, KLHL35, XKR5, GLIPR1L2, SCN1B, ZNF419, ZNF772, DSCAM, NXNL2,
ETFBKMT, ODAD1, TTC7B, ZNF83, TPRXL, ORAI2, ZNF284, ZYG11A, SV2C, RP3-449O17.1, AC063976.7, SLFN12L, UNC45B, ALG11, PARP15, OR10T1P, FHL5, AMER2, AP003068.18, ZKSCAN3, RP5-1000K24.2, ZNF493, RP11-358L22.2, BTBD7P1, FBXO15,
UST, LURAP1, OPRM1, FBXO48, RP11-484L7.1, METTL1, SDAD1P1, RP11-597G23.1, BSND, ASPA, SLC24A2, ZNF426, BET1, TCAF2, GPALPP1, ZNF233, SSTR2, VNN3P, LCMT2, TGM5, ZFP14, FYB2, CRYBB2P1, RP11-805L22.2, MCF2L2,
TCEANC2, PDE8B, ZC3H11D, APH1B, LNP1, EID2B, PCDHA4, C2CD3, KCNB1, ZBTB16, OR8S1, FAM228B, TEX35, LMOD3, TMEM213, EFCAB6, ZNF555, CHST12, CACNA1A, NTRK3, ERVW-1, LRCH3, FGF12, ADGRD2, NEGR1
